GO term: ATP-dependent diacylglycerol kinase activity
Species: Pseudomonas aeruginosa PAO1
Database: Gene Ontology annotations
Description: Catalysis of the reaction: a 1,2-diacyl-sn-glycerol + ATP = a 1,2-diacyl-sn-glycero-3-phosphate + ADP + H+.
Identifier: GO:0004143
Synonyms: diacylglycerol kinase activity (ATP)
Parent terms: is a lipid kinase activity; is a phosphotransferase activity, alcohol group as acceptor
Aspect: molecular function
Evidence codes: IBA biological aspect of ancestor; IEA electronic annotation; ISS sequence or structural similarity

Genes annotated directly (2):
- dgkA (diacylglycerol kinase): enables, IEA; ISS
- PA3023 (lipid kinase): enables, IBA
